Organism: Homo sapiens
Source: Probes & Drugs

Targets (8):
- EGFR (epidermal growth factor receptor): biochemical pActivity 6.7
- MINK1 (misshapen like kinase 1): biochemical pActivity 5.4
- FRK (fyn related Src family tyrosine kinase): biochemical pActivity 6.3
- MAPK9 (mitogen-activated protein kinase 9): biochemical pActivity 6.0
- CSNK1D (casein kinase 1 delta): biochemical pActivity 7.0
- CSNK1A1 (casein kinase 1 alpha 1): biochemical pActivity 5.4
- MAP4K4 (mitogen-activated protein kinase kinase kinase kinase 4): biochemical pActivity 6.0
- PRKACA (protein kinase cAMP-activated catalytic subunit alpha): biochemical pActivity 5.9

Compound: p38 MAPK-IN-2
